Organism: Mus musculus
Source: miEAA, GO Annotations indirect mature

microRNAs (1):
mmu-miR-7b-5p

microRNA set: ganglioside binding (GO:0035594)
